Organism: Mus musculus
Source: Alliance of Genome Resources disease annotations
Evidence codes: TAS traceable author statement

Associated genes (1):
- Zfpm2 (zinc finger protein, multitype 2): implicated, TAS (Zfpm2<tm1Jml>) PMID:10888889

Disease: tricuspid atresia
A tricuspid valve disease characterized by a missing or abnormally developed tricuspid heart value at birth.
Identifier: DOID:0080169
Synonyms: Absent Right Atrioventricular Connection; tricuspid atresias; Tricuspid Valve Atresia; tricuspid valve atresias
Parent terms: is a tricuspid valve disease; is a congenital heart disease
